Organism: Arabidopsis thaliana
Source: Gene Ontology annotations
Aspect: cellular component
Evidence codes: IBA biological aspect of ancestor; IEA electronic annotation

Genes annotated directly (4):
- GCP2: part of, IBA
- GIP1: part of, IEA
- GIP2 (mitotic-spindle organizing 1B-like protein (DUF3743)): part of, IEA
- TUBG1: part of, IBA

GO term: gamma-tubulin ring complex
A complex of gamma tubulin and associated proteins thought to be formed by multimerization of gamma-tubulin small complexes. An example of this structure is found in Schizosaccharomyces pombe.
Identifier: GO:0000931
Synonyms: gamma-TuRC
Parent terms: is a gamma-tubulin complex
